Relations of Homo sapiens ARMC5 in MSigDB transcription factor motif sets, through Pathway Commons

ARMC5 has its expression controlled by AR; CEBPA; REPIN1; SP1.